Organism: Homo sapiens
Source: miEAA, NPInter mature

microRNAs (1):
- hsa-miR-106a-3p

microRNA set: C12orf33
